# GO0008195 phosphatidate phosphatase activity

Organism: Homo sapiens
Source: miEAA, miRWalk GO mature

microRNAs (13):
- hsa-miR-1-3p
- hsa-miR-124-3p
- hsa-miR-17-5p
- hsa-miR-186-5p
- hsa-miR-192-5p
- hsa-miR-21-5p
- hsa-miR-26b-5p
- hsa-miR-335-5p
- hsa-miR-7-5p
- hsa-miR-769-5p
- hsa-miR-9-5p
- hsa-miR-92a-3p
- hsa-miR-98-5p
